# Pulmonary supravalvular stenosis

Organism: Homo sapiens
Source: Enrichr library Rare Diseases AutoRIF ARCHS4 Predictions
Set type: genes associated with a disease
Resource: https://amp.pharm.mssm.edu/geneshot/

Genes (200):
SH3BP4, MMP14, LAMB1, EVC, COL5A2, TIMP2, DAPK3, COL5A1, CRIM1, SPARC, MRGPRF, PODN, MYL9, TGFBI, TPM2, P4HB, C1S, THY1, HTRA1, FLNA, CAVIN1, CKAP4, IGFBP4, GPC1, FN1,
PLOD1, POFUT2, FKBP10, EMILIN1, NFE2L1, FRMD6, FAM20C, NDST1, EXT1, PRRX2, PXDN, GREM1, CALU, LOX, ANXA5, INF2, RRBP1, STEAP3, ADAM33, NIBAN2, BOK, COL4A2, SH3PXD2A, ITGB1, CDC42EP1,
PLOD3, LASP1, EFEMP2, MYOF, COL6A3, CAPNS1, LAYN, ADAM9, ADGRA2, VASN, NTN4, SURF4, PALM2AKAP2, LAMP1, TAGLN, LAMC1, CLMP, BCAR1, ITGB5, NUCB1, VCL, TFE3, KANK2, LAMB2, LOXL1,
ADAMTS2, RHOC, SRPX, OSMR, CYTH3, FERMT2, SERPINH1, LRP1, SORBS3, RCN3, LRRC59, CRTAP, LGALS1, MFGE8, PARVA, HEG1, TNFRSF12A, MXRA8, RER1, CCN1, FBLN2, GNG12, ANXA6, SLC39A7, RAB11FIP5,
TRAM2, PDGFRB, ITGA11, ABL1, CAV1, PLIN3, CYB5R3, GALNT2, EHD2, WNT5B, LTBP2, TSPAN4, EPAS1, SDF4, COL1A1, COL16A1, COL6A1, VEGFC, CREB3L1, SHC1, ECM1, SSC5D, MYO1C, CEMIP, COL1A2,
FSTL1, SYDE1, LMNA, CDC42BPB, KDELR2, TAX1BP3, CD151, CLIC4, MGAT4B, RNH1, TGFB1I1, CD248, FKBP9, DDR2, CHPF, CCN2, TPM4, CD81, CALD1, NAGLU, RECK, MMP2, NT5E, PVR, ACTN4,
SQSTM1, KIRREL1, NBL1, HDLBP, CCDC80, BGN, SEC61A1, COL6A2, COPZ2, THBS2, PXDC1, SLC12A4, EXT2, GAS6, C1R, CHPF2, GPR176, RRAS, TWIST2, PDLIM7, MYH9, STC2, COL12A1, UBTD1, BMP1,
CCND1, C11orf24, SZRD1, ACO1, ACTN1, TUBB6, MICAL2, ZDHHC5, WDR1, CAVIN3, LRP10, IGFBP6, NID1, SLC39A13, SNX33, SCARF2, MRC2, ITGBL1, CNOT12, THBS1, CAPN2, LOXL2, PCOLCE, MARVELD1, TMED9
